RNA polymerase II, core complex
Candida albicans SC5314, Gene Ontology annotations

RNA polymerase II, one of three nuclear DNA-directed RNA polymerases found in all eukaryotes, is a multisubunit complex; typically it produces mRNAs, snoRNAs, and some of the snRNAs. Two large subunits comprise the most conserved portion including the catalytic site and share similarity with other eukaryotic and bacterial multisubunit RNA polymerases. The largest subunit of RNA polymerase II contains an essential carboxyl-terminal domain (CTD) composed of a variable number of heptapeptide repeats (YSPTSPS). The remainder of the complex is composed of smaller subunits (generally ten or more), some of which are also found in RNA polymerases I and III. Although the core is competent to mediate ribonucleic acid synthesis, it requires additional factors to select the appropriate template.

Identifier: GO:0005665
Synonyms: DNA-directed RNA polymerase II, core complex
Parent terms: is a nuclear DNA-directed RNA polymerase complex; part of RNA polymerase II, holoenzyme
Aspect: cellular component
Evidence codes: IBA biological aspect of ancestor; IGI genetic interaction; ISS sequence or structural similarity

Genes annotated directly (1):
- RPB7 (DNA-directed RNA polymerase II subunit): part of, IGI with SGD:S000002812 PMID:14704357; ISS PMID:14704357; IBA

Genes annotated directly: part of, IBA (11):
- RPC10 (DNA-directed RNA polymerase core subunit)
- RPB4 (DNA-directed RNA polymerase II subunit)
- RPB11 (DNA-directed RNA polymerase II core subunit)
- CAALFM_C101590CA (DNA-directed RNA polymerase II subunit RPB2)
- RPO26 (DNA-directed RNA polymerase core subunit)
- CAALFM_C405630WA (DNA-directed RNA polymerase II core subunit)
- RPO21 (DNA-directed RNA polymerase II subunit RPB1)
- RPB8 (DNA-directed RNA polymerase core subunit)
- CAALFM_C207200WA (DNA-directed RNA polymerase II core subunit)
- CAALFM_C403040WA (DNA-directed RNA polymerase core subunit)
- CAALFM_C112820CA (DNA-directed RNA polymerase core subunit)
